Organism: Drosophila melanogaster
Source: Gene Ontology annotations
Aspect: cellular component
Evidence codes: IDA direct assay

Genes annotated directly (1):
- Orc6 (Origin recognition complex subunit 6): located in, IDA PMID:25355953

Further genes annotated to more specific terms (5):
Septin5, Septin4, pnut, Septin1, Septin2

GO term: septin cytoskeleton
The part of the cytoskeleton (the internal framework of a cell) composed of septins and associated proteins. Includes septin cytoskeleton-associated complexes.
Identifier: GO:0032156
Parent terms: is a cytoskeleton
Child terms with annotated genes: septin ring (5); septin complex (5)
